Organism: Mus musculus
Source: Gene Ontology annotations
Aspect: biological process
Evidence codes: IMP mutant phenotype

Genes annotated directly (1):
- Bax (BCL2-associated X protein): acts upstream of or within, IMP PMID:7569956; IMP PMID:9241272

GO term: T cell homeostatic proliferation
The non-specific expansion of T cell populations within a whole or part of an organism to reach to a total number of T cells which will then remain stable over time in the absence of an external stimulus.
Identifier: GO:0001777
Synonyms: resting T cell proliferation; resting T-cell proliferation; T lymphocyte homeostatic proliferation; T-cell homeostatic proliferation; T-lymphocyte homeostatic proliferation
Parent terms: is a T cell proliferation; part of T cell homeostasis
